Set: cyp4x1
Organism: Homo sapiens
Source: Harmonizome dataset GeneRIF Biological Term Annotations
Set type: biological term
Association: gene-biological term associations from literature-supported statements describing functions of genes
Measurement: association by literature curation
cytochrome P450, family 4, subfamily X, polypeptide 1. This gene encodes a member of the cytochrome P450 superfamily of enzymes. The cytochrome P450 proteins are monooxygenases which catalyze many reactions involved in drug metabolism and synthesis of cholesterol, steroids and other lipids. The expression pattern of a similar rat protein suggests that this protein may be involved in neurovascular function in the brain. [provided by RefSeq, Jul 2008] (NCBI Entrez Gene Database, 260293)

Genes (5):
PPARA, CYP4X1, NR3C1, CYP4Z1, PGR
